decreased aerobic running capacity
Mus musculus, Mouse Genome Informatics, Mammalian Phenotype annotations of single-gene genotypes

reduced ability to run at defined speeds and/or distances compared to controls

Identifier: MP:0003061
Parent terms: is a abnormal aerobic fitness; is a impaired exercise endurance

Genes whose perturbation gives this phenotype (15):
- Cacna1s (calcium channel, voltage-dependent, L type, alpha 1S subunit): Cacna1s<tm1.1Arte>/Cacna1s<tm1.1Arte> PMID:26965373
- Mss51 (MSS51 mitochondrial translational activator): Mss51<tm1(KOMP)Vlcg>/Mss51<tm1(KOMP)Vlcg> PMID:29913553
- Gyg1 (glycogenin 1): Gyg1<tm1a(KOMP)Wtsi>/Gyg1<tm1a(KOMP)Wtsi> PMID:28683291
- Dmd (dystrophin, muscular dystrophy): Dmd<mdx>/Dmd<mdx> PMID:20304955
- Cox7a2l (cytochrome c oxidase subunit 7A2 like): Cox7a2l<Gt(OST241316)Lex>/Cox7a2l<Gt(OST241316)Lex> PMID:23857330
- Sgcd (sarcoglycan, delta (dystrophin-associated glycoprotein)): Sgcd<tm1Ojml>/Sgcd<+> PMID:23695275
- Slc25a25 (solute carrier family 25 (mitochondrial carrier, phosphate carrier), member 25): Slc25a25<tm1.1Kz>/Slc25a25<tm1.1Kz> PMID:21296886
- Cap2 (cyclase associated actin cytoskeleton regulatory protein 2): Cap2<tm1a(EUCOMM)Wtsi>/Cap2<tm1a(EUCOMM)Wtsi> PMID:26616005
- Kcnj11 (potassium inwardly rectifying channel, subfamily J, member 11): Kcnj11<tm1Sse>/Kcnj11<tm1Sse> PMID:20074528
- Slc6a8 (solute carrier family 6 (neurotransmitter transporter, creatine), member 8): Slc6a8<tm1e(KOMP)Wtsi>/Y PMID:30013483
- Cacna1c (calcium channel, voltage-dependent, L type, alpha 1C subunit): Cacna1c<tm1.1Wac>/Cacna1c<tm1.1Wac> PMID:24218620; Cacna1c<tm2.1Wac>/Cacna1c<tm2.1Wac> PMID:25368181
- Gprasp3 (G protein-coupled receptor associated sorting protein family member 3): Tmem241<em1Blsg>/Tmem241<em1Blsg> PMID:37890669
- Eef1d (eukaryotic translation elongation factor 1 delta): Eef1d<tm1.2Mkma>/Eef1d<tm1.2Mkma> PMID:30333725
- Ppard (peroxisome proliferator activator receptor delta): Ppard<tm1Dsvg>/Ppard<tm1Dsvg> PMID:25279796
- Pygm (muscle glycogen phosphorylase): Pygm<tm1.1Adru>/Pygm<tm1.1Adru> PMID:22730558
